# positive regulation of response to wounding

Organism: Rattus norvegicus
Source: Gene Ontology annotations
Aspect: biological process
Evidence codes: IMP mutant phenotype

Any process that activates or increases the frequency, rate or extent of response to wounding.

Genes annotated directly (1):
- Atp7a (ATPase copper transporting alpha): involved in, IMP PMID:20671235

Further genes annotated to more specific terms (94):
- Stk24 (serine/threonine kinase 24)
- Foxc2 (forkhead box C2)
- Itgb1 (integrin subunit beta 1)
- Arfgef1 (ARF guanine nucleotide exchange factor 1)
- Nfe2l2 (NFE2 like bZIP transcription factor 2)
- Cldn1 (claudin 1)
- Hmgb1 (high mobility group box 1)
- Duox1 (dual oxidase 1)
- Hrgl1 (histidine-rich glycoprotein like 1)
- Emilin2 (elastin microfibril interfacer 2)
- Tmem97 (transmembrane protein 97)
- Cd36 (CD36 molecule)
- Actg1 (actin, gamma 1)
- Hif1a (hypoxia inducible factor 1 subunit alpha)
- Mtor (mechanistic target of rapamycin kinase)
- Thbs1 (thrombospondin 1)
- Braf (B-Raf proto-oncogene, serine/threonine kinase)
- Prdx2 (peroxiredoxin 2)
- Arhgef2 (Rho/Rac guanine nucleotide exchange factor 2)
- Fermt2 (FERM domain containing kindlin 2)
- Cntf (ciliary neurotrophic factor)
- Cd36l1 (CD36 molecule like 1)
- Cldn4 (claudin 4)
- Mir29a (microRNA 29a)
- Reg3g (regenerating family member 3 gamma)
- Mdk (midkine)
- Bdnf (brain-derived neurotrophic factor)
- Serpinf2 (serpin family F member 2)
- Pum2 (pumilio RNA-binding family member 2)
- Actg1l1 (actin, gamma 1 like 1)
- Fkbp1b (FKBP prolyl isomerase 1B)
- Mir221 (microRNA 221)
- F2r (coagulation factor II (thrombin) receptor)
- Xbp1 (X-box binding protein 1)
- Scarf1 (scavenger receptor class F, member 1)
- Ptn (pleiotrophin)
- Ptk2 (protein tyrosine kinase 2)
- Hbegf (heparin-binding EGF-like growth factor)
- Flna (filamin A)
- Cd24 (CD24 molecule)
- Kank1 (KN motif and ankyrin repeat domains 1)
- Vegfb (vascular endothelial growth factor B)
- Cxcr4 (C-X-C motif chemokine receptor 4)
- Ntrk3 (neurotrophic receptor tyrosine kinase 3)
- Duox2 (dual oxidase 2)
- Insl3 (insulin-like 3)
- Cpb2 (carboxypeptidase B2)
- Plcg1 (phospholipase C, gamma 1)
- Prkce (protein kinase C, epsilon)
- LOC134486712 (platelet glycoprotein 4-like)
- F3 (coagulation factor III, tissue factor)
- Ndel1 (nudE neurodevelopment protein 1-like 1)
- Adra2a (adrenoceptor alpha 2A)
- Ptger4 (prostaglandin E receptor 4)
- F2 (coagulation factor II, thrombin)
- Grn (granulin precursor)
- Anxa1 (annexin A1)
- Ccl2 (C-C motif chemokine ligand 2)
- Nrg1 (neuregulin 1)
- Hras (HRas proto-oncogene, GTPase)
- Mif (macrophage migration inhibitory factor)
- Cldn3 (claudin 3)
- Enpp4 (ectonucleotide pyrophosphatase/phosphodiesterase 4)
- Ocln (occludin)
- Opn5 (opsin 5)
- Tbxa2r (thromboxane A2 receptor)
- Dmtn (dematin actin binding protein)
- Dsc2 (desmocollin 2)
- Mylk (myosin light chain kinase)
- Vwf (von Willebrand factor)
- Apoh (apolipoprotein H)
- St3gal4 (ST3 beta-galactoside alpha-2,3-sialyltransferase 4)
- Plg (plasminogen)
- Ano6 (anoctamin 6)
- Ccn4 (cellular communication network factor 4)
- Clec7a (C-type lectin domain containing 7A)
- Reg3a (regenerating islet-derived 3 alpha)
- Hpse (heparanase)
- Mir21 (microRNA 21)
- Mir451a (microRNA 451a)
- Igf1r (insulin-like growth factor 1 receptor)
- Fermt1 (FERM domain containing kindlin 1)
- Rtn4 (reticulon 4)
- F7 (coagulation factor VII)
- Lrp1 (LDL receptor related protein 1)
- Ddr2 (discoidin domain receptor tyrosine kinase 2)
- Hrg (histidine-rich glycoprotein)
- Rreb1 (ras responsive element binding protein 1)
- Mir222 (microRNA 222)
- Src (SRC proto-oncogene, non-receptor tyrosine kinase)
- Serpine1 (serpin family E member 1)
- Smoc2 (SPARC related modular calcium binding 2)
- F12 (coagulation factor XII)
- S100a9 (S100 calcium binding protein A9)

Identifier: GO:1903036
Synonyms: positive regulation of physiological response to wounding; up regulation of physiological response to wounding; up regulation of response to wounding; up-regulation of physiological response to wounding; up-regulation of response to wounding; upregulation of physiological response to wounding
Parent terms: is a positive regulation of response to stimulus; is a regulation of response to wounding
Regulates: positively regulates response to wounding
Child terms with annotated genes: positive regulation of axon regeneration (19); positive regulation of wound healing (74); positive regulation of inflammatory response to wounding (3)
